# uterine corpus sarcoma

Organism: Homo sapiens
Source: Rat Genome Database disease ontology annotations
Evidence codes: IDA direct assay

An uterine corpus cancer that is located in the muscles of the uterus or located in other tissues that support the uterus.

Genes annotated directly (1):
- TES (testin LIM domain protein): ameliorates, IDA PMID:15701871

Identifier: DOID:5165
Synonyms: sarcoma of corpus uteri; sarcoma of uterus; uterine sarcoma
Parent terms: is a sarcoma; is a uterine corpus cancer
